# GO0005834 heterotrimeric g protein complex

Organism: Rattus norvegicus
Source: miEAA, miRWalk GO mature

microRNAs (1):
rno-miR-290
